# Impaired neutrophil bactericidal activity

Organism: Homo sapiens
Source: Human Phenotype Ontology gene annotations

A reduction in the ability of neutrophils to kill bacteria.

Genes with this phenotype in their diseases (3):
- CEBPE (CCAAT enhancer binding protein epsilon): specific granule deficiency 1 (OMIM:245480, 11/11)
- GPI (glucose-6-phosphate isomerase): hemolytic anemia due to glucophosphate isomerase deficiency (OMIM:613470)
- LYST (lysosomal trafficking regulator): Chediak-Higashi syndrome (OMIM:214500)

Identifier: HP:0011993
Parent terms: is a Abnormal neutrophil physiology
